GO term: positive regulation of cytoplasmic translation
Species: Sus scrofa
Database: Gene Ontology annotations
Description: Any process that activates or increases the frequency, rate or extent of cytoplasmic translation.
Identifier: GO:2000767
Parent terms: is a positive regulation of translation; is a regulation of cytoplasmic translation
Regulates: positively regulates cytoplasmic translation
Aspect: biological process
Evidence codes: IBA biological aspect of ancestor; IEA electronic annotation

Genes annotated directly (2):
- CNBP (CCHC-type zinc finger nucleic acid binding protein): involved in, IBA
- ZCCHC13 (zinc finger CCHC-type containing 13): involved in, IBA

Genes annotated directly: involved in, IEA (12):
IGF2BP1, PKM, YBX1, PIWIL2, LOC102165761, PRRC2A, DHX9, PAIP1, HNRNPD, PABPC1, NPM1, CSDE1
